Organism: Rattus norvegicus
Source: miRDB v6.0
Method: targets predicted by MirTarget, scored from 50 to 100; a score above 80 is most likely real

Predicted targets, score 80 to 90 (71):
Actn4, Agtpbp1, Apbb1ip, Apbb3, Arhgef40, Atp1b1, Brd1, Brk1, C1h19orf48, C5h8orf34, Capn7, Cbx3, Cdh11, Cert1, Cfap52, Cldn8, Cyfip1, Fam174a, Fancd2os, Fbxl3, Fer, Fmo9, Gpr88, Hipk1, Il2,
Kif5c, Klf10, Lgals8, Lyrm1, Macf1, Med14, Med28, Miso1, Mlh3, Mpc1, Msantd4, Mtmr10, Nckap1, Nqo2, Paip1, Prpf4b, Ptpn4, Rap1a, Retreg1, Rexo1, Rnf146, Rnh1, Sde2, Sgce, Six4,
Skp2, Slc25a24, Spag6, Spcs2, Tbc1d8, Tiam1, Tp63, Triqk, Tut4, Uba3, Ube2a, Usp13, Usp45, Usp9x, Virma, Vmp1, Wwp1, Zdhhc15, Zfp503, Zfp655, Zfp84

Predicted targets, score 90 to 100 (42):
Adamts1 Adgrb3 Cars2 Ccng2 Dio2 Elavl2 Elavl4 Etfdh Fam221a Fign Fmr1 Gpr75 Hdlbp Hook3 Kdr Lmx1a Lrp2 Mbd3l1 Mmgt1 Nck2 Nedd1 Nek1 Npat Pibf1 Pou2af1
Prpf40a Rb1cc1 Septin2 Slain1 Slco1b2 Smim26 Sowahc Taf3 Tbl1xr1 Tdo2 Timm8a1 Tnfsf9 Ube2d1 Uxs1 Vps54 Zfp275 Zfpm2

Transcript models since retired from RefSeq, score 80 or more (1):
- NM_053484

microRNA: rno-miR-142-5p
